store-operated calcium channel activity
Danio rerio, Gene Ontology annotations

A ligand-gated ion channel activity which transports calcium in response to emptying of intracellular calcium stores.

Identifier: GO:0015279
Parent terms: is a calcium channel activity
Aspect: molecular function
Evidence codes: IBA biological aspect of ancestor; ISS sequence or structural similarity

Genes annotated directly (1):
- orai1b (ORAI calcium release-activated calcium modulator 1b): enables, ISS; IBA

Genes annotated directly: enables, IBA (6):
- orai2 (ORAI calcium release-activated calcium modulator 2)
- trpc2a (transient receptor potential cation channel subfamily C member 2a)
- trpc5a (transient receptor potential cation channel, subfamily C, member 5a)
- trpc4b (transient receptor potential cation channel, subfamily C, member 4b)
- trpc6b (transient receptor potential cation channel, subfamily C, member 6b)
- trpc3 (transient receptor potential cation channel, subfamily C, member 3)
